Organism: Homo sapiens
Source: Gene Ontology annotations
Aspect: biological process
Evidence codes: IBA biological aspect of ancestor; IDA direct assay; IEA electronic annotation; IGI genetic interaction; IMP mutant phenotype; ISS sequence or structural similarity; NAS non-traceable author statement

Genes annotated directly (25):
- ADIPOQ (adiponectin, C1Q and collagen domain containing): involved in, IDA PMID:12021245; IBA; IEA
- BBS12 (Bardet-Biedl syndrome 12): acts upstream of or within, IMP PMID:22958920
- BMP2 (bone morphogenetic protein 2): involved in, IDA (occurs in mesenchymal stem cell of adipose tissue) PMID:23399447
- CCN4 (cellular communication network factor 4): involved in, IEA
- ENPP1 (ectonucleotide pyrophosphatase/phosphodiesterase 1): involved in, IDA PMID:17849011; IBA
- FERMT2 (FERM domain containing kindlin 2): involved in, IMP (occurs in mesenchymal stem cell) PMID:29496737; IEA
- IL6 (interleukin 6): involved in, NAS PMID:16464856
- LRP3 (LDL receptor related protein 3): involved in, IMP (occurs in bone marrow cell) PMID:28340487
- MIR103A1 (microRNA 103a-1): involved in, ISS (occurs in visceral fat; occurs in subcutaneous adipose tissue); ISS PMID:24000013
- MIR107 (microRNA 107): involved in, ISS (occurs in visceral fat); ISS PMID:24000013
- MIR138-1 (microRNA 138-1): involved in, IDA (part of negative regulation of adipose tissue development; occurs in mesenchymal stem cell of adipose tissue) PMID:31769250
- MIR27A (microRNA 27a): acts upstream of, ISS (occurs in mesenchymal stem cell of the bone marrow) PMID:27910957
- MIR27B (microRNA 27b): acts upstream of, IMP PMID:19800867 | involved in, IDA PMID:29794473
- MIR448 (microRNA 448): involved in, IEA
- MIR548D1 (microRNA 548d-1): acts upstream of, IDA (occurs in mesenchymal stem cell of the bone marrow) PMID:24929254
- SMAD3 (SMAD family member 3): involved in, IDA PMID:19816956
- TGFB1 (transforming growth factor beta 1): involved in, IDA PMID:15040835
- TNF (tumor necrosis factor): involved in, NAS PMID:16464856; IEA
- TRIB2 (tribbles pseudokinase 2): involved in, IEA; ISS PMID:17576771
- TRIB3 (tribbles pseudokinase 3): involved in, IEA; ISS PMID:17576771
- WNT10B (Wnt family member 10B): involved in, IDA PMID:10937998
- WNT5A (Wnt family member 5A): involved in, IMP PMID:20032469
- WWTR1 (WW domain containing transcription regulator 1): involved in, IGI with FERMT2 (occurs in mesenchymal stem cell) PMID:29496737; IBA; IEA
- YAP1 (Yes1 associated transcriptional regulator): involved in, IMP (occurs in mesenchymal stem cell) PMID:29496737; IEA
- ZFPM2 (zinc finger protein, FOG family member 2): involved in, IEA

Genes annotated directly: involved in, ISS (6):
ASXL1, MIR483, RUNX1T1, WNT1, BMAL1, ANKRD26

Genes annotated directly: involved in, ISS; IEA (11):
GPS2, E2F1, PTGR3, FOXO1, RORA, ZFP36L2, CCDC85B, GPER1, SIRT1, SIRT2, TRIO

Further genes annotated to more specific terms (12):
BCAT2, APPBP2, MIR128-1, EHMT1, FLCN, PIN1, TRPV4, SLC7A10, EP300, CUL2, RBX1, PRDM16

GO term: negative regulation of fat cell differentiation
Any process that stops, prevents, or reduces the frequency, rate or extent of adipocyte differentiation.
Identifier: GO:0045599
Synonyms: down regulation of fat cell differentiation; down-regulation of fat cell differentiation; downregulation of fat cell differentiation; negative regulation of adipocyte cell differentiation; negative regulation of adipocyte differentiation
Parent terms: is a negative regulation of cell differentiation; is a regulation of fat cell differentiation
Regulates: negatively regulates fat cell differentiation
Child terms with annotated genes: negative regulation of white fat cell differentiation (2); negative regulation of beige fat cell differentiation (3); negative regulation of brown fat cell differentiation (7)
